microRNA set: GAGUACA
Species: Mus musculus
Database: miEAA, miRBase Seed family mature

microRNAs (1):
- mmu-miR-1911-5p
